Organism: Rattus norvegicus
Source: Gene Ontology annotations
Aspect: cellular component
Evidence codes: IEA electronic annotation

Genes annotated directly (3):
- Lamc1 (laminin subunit gamma 1): part of, IEA
- Lama5 (laminin subunit alpha 5): part of, IEA
- Lamb2 (laminin subunit beta 2): part of, IEA

GO term: laminin-521 trimer
A laminin complex composed of alpha5, beta2 and gamma1 polypeptide chains.
Identifier: GO:0043260
Synonyms: laminin-11 complex; laminin-521 complex
Parent terms: is a laminin trimer
